Organism: Homo sapiens
Source: miEAA, NPInter mature

microRNAs (11):
- hsa-miR-613
- hsa-miR-4262
- hsa-miR-218-1-3p
- hsa-miR-665
- hsa-miR-135b-5p
- hsa-miR-205-5p
- hsa-miR-181b-3p
- hsa-miR-455-3p
- hsa-miR-151a-3p
- hsa-miR-1298-5p
- hsa-miR-22-3p

microRNA set: NONHSAG017341
